Organism: Rattus norvegicus
Source: Alliance of Genome Resources disease annotations
Evidence codes: IEA electronic annotation

Associated genes (1):
- Zfp341 (zinc finger protein 341): implicated via orthology, IEA based on ZNF341 (Hsa)

Disease: autosomal recessive hyper-IgE syndrome 3 with recurrent infections
A hyper IgE syndrome that has material basis in homozygous mutation in the ZNF341 gene on chromosome 20q11.
Identifier: DOID:0080595
Synonyms: HIES3; hyper IgE recurrent infection syndrome 3; hyper-IgE recurrent infection syndrome 3, autosomal recessive; ZNF341-RELATED CONDITION; ZNF341-RELATED DISORDERS
Parent terms: is a autosomal recessive disease; is a hyper IgE syndrome
